Organism: Candida tropicalis MYA-3404
Source: Gene Ontology annotations
Aspect: molecular function
Evidence codes: IEA electronic annotation

Genes annotated directly (1):
- MLS1: enables, IEA

GO term: malate synthase activity
Catalysis of the reaction: acetyl-CoA + glyoxylate + H2O = (S)-malate + CoA + H+.
Identifier: GO:0004474
Parent terms: is a acyltransferase activity, acyl groups converted into alkyl on transfer
